12a-Hydroxy-3-oxocholadienic acid
Homo sapiens, Harmonizome dataset HMDB Metabolites of Enzymes

Link: http://www.hmdb.ca/metabolites/HMDB00385
Set type: metabolite
Association: protein-metabolite associations by manual literature curation
Measurement: association by literature curation

Genes (9):
- ABCB11 (ATP binding cassette subfamily B member 11)
- SLCO1A2 (solute carrier organic anion transporter family member 1A2)
- ABCC3 (ATP binding cassette subfamily C member 3)
- SLCO4A1 (solute carrier organic anion transporter family member 4A1)
- SLC10A2 (solute carrier family 10 member 2)
- SLCO1B1 (solute carrier organic anion transporter family member 1B1)
- SLC10A1 (solute carrier family 10 member 1)
- FABP6 (fatty acid binding protein 6)
- SLCO1B3 (solute carrier organic anion transporter family member 1B3)
